ZNF614 (zinc finger protein 614)
Homo sapiens, ChEA3, GTEx co-expression library

Content: the 300 genes whose expression follows the factor's most closely across GTEx samples

Co-expressed genes (300):
ZNF420 ZNF569 ZIK1 ZNF197 ZFP30 ZNF583 ICE1 ARL14EP ZNF790 ZNF568 TIGD7 ZNF567 KIAA1586 ZNF132 ZNF461 FERRY3 ZNF585A ZNF518B ZNF879 ZFP37 ZKSCAN2 ZNF175 OBI1 ZKSCAN5 ZNF527
ZBED8L ZNF547 ZNF549 ZNF566 ERCC4 ZNF510 NKAPD1 ZNF772 MTNAP1 ZNF570 ZNF542P ZNF582 GEMIN2 ZKSCAN8P1 ZNF507 POLR3F ZNF181 ZNF615 ZNF283 MSANTD4 TUBGCP4 CEP295 ZNF112 THAP1 ZFP82
WDCP USP45 GNPDA2 ZNF555 FAM133B ZNF221 GLMN VPS37A ZNF227 ZNF286B SP4 ASNSD1 RPAP2 ZNF286A C10orf88 CGRRF1 FBXO11 ARMC8 MBD5 RFXAP ZNF565 DNAJC24 ZNF35 G3BP2 TSTD2
ZNF253 ZNF285 PNPT1 ZNF225 ZNF17 SNHG21 CNOT4 USP34 VN1R1 PYGO1 ZSCAN21 MGA ZSCAN12 CEBPZ MKRN2 ZNF354C NUFIP1 ZNF709 ZNF235 ZNF84 ANKRD26 ZNF146 ZNF551 GPATCH8 BAZ1B
CNOT7 GIN1 POLK ZNF304 THAP5 ZNF502 PAXIP1 THAP9 PHF20 LINC00662 TRMT5 KLHL11 ZNF594 PURA MTMR9 NAE1 TTC33 SENP8 KPNA5 ZNF134 ESCO1 TYW3 INTS2 CASP8AP2 OTUD6B
ZBTB41 ZNF501 ZBTB38 CLASP1 CBLL1 GPALPP1 TOPORS ZSCAN20 ZNF596 ZNF322 ZRANB1 RBBP6 GSPT2 ZNF639 ZNF470 ZNF382 ZNF484 BCCIP UBR1 POLR1F TFAM TAF5 ZNF337 HSPA14 ZNF778
CWC27 CUL2 MPHOSPH9 NAA30 ZBTB26 PGBD1 ZNF222 TTF1 TRIM32 PCGF6 ZBTB6 ZNF891 TNKS TRNT1 ZNF32-AS2 VAMP8 KRR1 SIRT1 UBFD1 ZNF543 ZNF620 ZNF45 ZFPM2 PURB UBE3A
TRMT1L TRAPPC2B SLC25A46 SASS6 DENND5B ZNF660 BMI1 IKZF4 ARMC1 ESF1 PEX12 UTP23 GTPBP10 MED1 KIAA1143 RIOK2 GPN3 ZNF585B LINC02693 USP16 RBM27 USP1 RRN3 FAN1 RIF1
ZNF671 APH1A MIR4458HG ORC3 APPBP2 EFR3A ZNF607 CDC5L METTL6 MCPH1 MRPL50 SART3 YAE1 MTRFR ZNF347 EDRF1 ZBTB35 GPATCH2L PDCD2L FAM218A CEP170 UPF2 ZNF419 EXOC5 CLOCK
ELAVL1 ANKRD13C TTBK2 WBP4 ZNF239 DIS3 KIAA0586 DNM1L COPS2 ZNF302 GSTK1 ZMYM4 ZNF573 NUP42 ZCCHC10 CCNJ SDAD1P1 ZNF233 LIPT1 MTBP USP47 URB2 ZRANB3 TAF3 LRRC40
ZNF644 SOCS5 ANKRD28 ANAPC10 ZNF532 NAA15 OTUD4 DPF3 ACVR2B ZNF702P ZNF773 SPIN3 CHAMP1 DNAJC21 CECR2 E2F6 RAD51C CCDC59 TRMT61B PPAT RTTN DDHD1 THAP2 POLB SCAMP2
WAC GNB2 USP14 RO60 ZNF593 GSTCD NOLC1 SACS CCR10 HCG11 TSLIG3B SMG1 METTL14 LIN52 RAB3GAP2 MTRF1L MYNN PAIP2 ZC3H12C DNAJC9 TAF7 C3orf49 TSPAN14 CDKL3 PRKRA
